Organism: Homo sapiens
Source: Harmonizome dataset HPO Gene-Disease Associations
Set type: phenotype
Association: gene-phenotype associations by mapping disease genes to disease phenotypes
Measurement: association by data aggregation

Genes (84):
- ADCY5 (adenylate cyclase 5)
- AIP (AHR interacting HSP90 co-chaperone)
- ALDH5A1 (aldehyde dehydrogenase 5 family member A1)
- ARSA (arylsulfatase A)
- ATP1A3 (ATPase Na+/K+ transporting subunit alpha 3)
- B4GALNT1 (beta-1,4-N-acetyl-galactosaminyltransferase 1)
- BCS1L (BCS1 ubiquinol-cytochrome c reductase complex chaperone)
- C19orf12 (chromosome 19 open reading frame 12)
- CACNA1A (calcium voltage-gated channel subunit alpha1 A)
- CLN3 (CLN3 lysosomal/endosomal transmembrane protein, battenin)
- COX10 (cytochrome c oxidase assembly factor heme A:farnesyltransferase COX10)
- COX15 (cytochrome c oxidase assembly factor COX15)
- CPOX (coproporphyrinogen oxidase)
- CREBBP (CREB binding lysine acetyltransferase)
- CTSF (cathepsin F)
- CUL4B (cullin 4B)
- DDC (dopa decarboxylase)
- DEAF1 (DEAF1 transcription factor)
- DRD2 (dopamine receptor D2)
- EIF2B1 (eukaryotic translation initiation factor 2B subunit alpha)
- EIF2B2 (eukaryotic translation initiation factor 2B subunit beta)
- EIF2B3 (eukaryotic translation initiation factor 2B subunit gamma)
- EIF2B4 (eukaryotic translation initiation factor 2B subunit delta)
- EIF2B5 (eukaryotic translation initiation factor 2B subunit epsilon)
- ELP1 (elongator acetyltransferase complex subunit 1)
- FMR1 (fragile X messenger ribonucleoprotein 1)
- FOXRED1 (FAD dependent oxidoreductase domain containing 1)
- FTL (ferritin light chain)
- GNAS (GNAS complex locus)
- HDAC8 (histone deacetylase 8)
- HMBS (hydroxymethylbilane synthase)
- IGF1R (insulin like growth factor 1 receptor)
- JPH3 (junctophilin 3)
- KPTN (kaptin, actin binding protein)
- MECP2 (methyl-CpG binding protein 2)
- MED12 (mediator complex subunit 12)
- MTPAP (mitochondrial poly(A) polymerase)
- NDUFA10 (NADH:ubiquinone oxidoreductase subunit A10)
- NDUFA12 (NADH:ubiquinone oxidoreductase subunit A12)
- NDUFA2 (NADH:ubiquinone oxidoreductase subunit A2)
- NDUFA9 (NADH:ubiquinone oxidoreductase subunit A9)
- NDUFAF2 (NADH:ubiquinone oxidoreductase complex assembly factor 2)
- NDUFAF6 (NADH:ubiquinone oxidoreductase complex assembly factor 6)
- NDUFS3 (NADH:ubiquinone oxidoreductase core subunit S3)
- NDUFS4 (NADH:ubiquinone oxidoreductase subunit S4)
- NDUFS7 (NADH:ubiquinone oxidoreductase core subunit S7)
- NDUFS8 (NADH:ubiquinone oxidoreductase core subunit S8)
- NFIX (nuclear factor I X)
- NKX2-1 (NK2 homeobox 1)
- NR3C1 (nuclear receptor subfamily 3 group C member 1)
- NTRK1 (neurotrophic receptor tyrosine kinase 1)
- PAH (phenylalanine hydroxylase)
- PAK3 (p21 (RAC1) activated kinase 3)
- PARK7 (Parkinsonism associated deglycase)
- PDE11A (phosphodiesterase 11A)
- PDGFB (platelet derived growth factor subunit B)
- PGK1 (phosphoglycerate kinase 1)
- PINK1 (PTEN induced kinase 1)
- PLA2G6 (phospholipase A2 group VI)
- POLG (DNA polymerase gamma, catalytic subunit)
- PPP2R2B (protein phosphatase 2 regulatory subunit Bbeta)
- PQBP1 (polyglutamine binding protein 1)
- PRKACA (protein kinase cAMP-activated catalytic subunit alpha)
- PRKAR1A (protein kinase cAMP-dependent type I regulatory subunit alpha)
- PRNP (prion protein (Kanno blood group))
- PRRT2 (proline rich transmembrane protein 2)
- RRM2B (ribonucleotide reductase regulatory TP53 inducible subunit M2B)
- SCN8A (sodium voltage-gated channel alpha subunit 8)
- SDHA (succinate dehydrogenase complex flavoprotein subunit A)
- SDHB (succinate dehydrogenase complex iron sulfur subunit B)
- SDHC (succinate dehydrogenase complex subunit C)
- SDHD (succinate dehydrogenase complex subunit D)
- SGCE (sarcoglycan epsilon)
- SLC39A4 (solute carrier family 39 member 4)
- SLC6A19 (solute carrier family 6 member 19)
- SPART (spartin)
- SURF1 (SURF1 cytochrome c oxidase assembly factor)
- TARDBP (TAR DNA binding protein)
- TBX1 (T-box transcription factor 1)
- TMCO1 (transmembrane and coiled-coil domains 1)
- TTC19 (tetratricopeptide repeat domain 19)
- VPS13A (vacuolar protein sorting 13 homolog A)
- WFS1 (wolframin ER transmembrane glycoprotein)
- ZFYVE26 (zinc finger FYVE-type containing 26)

Set: abnormal fear/anxiety-related behavior
An abnormality of fear/anxiety-related behavior, which may relate to either abnormally reduced fear/anxiety-related response or increased fear/anxiety-related response. (Human Phenotype Ontology, HP_0100852)
Link: http://compbio.charite.de/hpoweb/showterm?id=HP:0100852
